Organism: Mus musculus
Source: Gene Ontology annotations
Aspect: biological process
Evidence codes: IEA electronic annotation; IMP mutant phenotype; ISO sequence orthology

Genes annotated directly (6):
- Drgx (dorsal root ganglia homeobox): acts upstream of or within, IMP (results in development of barrel cortex) PMID:12917357; IMP (results in development of secondary somatosensory cortex) PMID:12917357; IMP (results in development of ventral posterior thalamic group) PMID:12917357
- Isl1 (ISL1 transcription factor, LIM/homeodomain): involved in, IMP PMID:18849985
- Neurog1 (neurogenin 1): involved in, IEA; ISO
- Pou4f1 (POU domain, class 4, transcription factor 1): involved in, IMP PMID:19877281
- Tfap2a (transcription factor AP-2, alpha): involved in, IMP PMID:8622766
- Tifab (TRAF-interacting protein with forkhead-associated domain, family member B): involved in, IEA; ISO

Further genes annotated to more specific terms (5):
- Nrp1 (neuropilin 1)
- Plxna3 (plexin A3)
- Plxna4 (plexin A4)
- Sema3a (sema domain, immunoglobulin domain (Ig), short basic domain, secreted, (semaphorin) 3A)
- Sema3f (sema domain, immunoglobulin domain (Ig), short basic domain, secreted, (semaphorin) 3F)

GO term: trigeminal nerve development
The process whose specific outcome is the progression of the trigeminal nerve over time, from its formation to the mature structure. The trigeminal nerve is composed of three large branches. They are the ophthalmic (V1, sensory), maxillary (V2, sensory) and mandibular (V3, motor and sensory) branches. The sensory ophthalmic branch travels through the superior orbital fissure and passes through the orbit to reach the skin of the forehead and top of the head. The maxillary nerve contains sensory branches that reach the pterygopalatine fossa via the inferior orbital fissure (face, cheek and upper teeth) and pterygopalatine canal (soft and hard palate, nasal cavity and pharynx). The motor part of the mandibular branch is distributed to the muscles of mastication, the mylohyoid muscle and the anterior belly of the digastric. The mandibular nerve also innervates the tensor veli palatini and tensor tympani muscles. The sensory part of the mandibular nerve is composed of branches that carry general sensory information from the mucous membranes of the mouth and cheek, anterior two-thirds of the tongue, lower teeth, skin of the lower jaw, side of the head and scalp and meninges of the anterior and middle cranial fossae.
Identifier: GO:0021559
Synonyms: cranial nerve 5 development; cranial nerve V development
Parent terms: is a cranial nerve development
Child terms with annotated genes: trigeminal nerve morphogenesis (5)
